Organism: Homo sapiens
Source: Harmonizome dataset PANTHER Pathways
Set type: pathway
Association: protein-pathway associations from curated pathways
Measurement: association by literature curation

Genes (69):
ACTA1 ACTA2 ACTB ACTBL2 ACTC1 ACTG1 ACTG2 ARHGAP1 ARHGAP8 ARHGEF1 ARPC1A ARPC1B ARPC2 ARPC3 ARPC5 CDC42 CFL1 CFL2 DIAPH1 DIAPH2 ENAH LIMK1 MYH1 MYH10 MYH11
MYH13 MYH14 MYH2 MYH3 MYH4 MYH6 MYH7 MYH7B MYH8 MYH9 MYLK MYLK2 MYLK3 MYO3A MYO3B PAK1 PAK2 PAK3 PAK4 PAK5 PAK6 PFN1 PFN2 PFN3 RAC1
RAC2 RHOC RHOU ROCK1 ROCK2 SSH1 STMN1 STMN4 TUBB TUBB1 TUBB2A TUBB2B TUBB3 TUBB4A TUBB4B TUBB6 TUBB8 VASP WASL

Gene list: Cytoskeletal regulation by Rho GTPase
Link: http://www.pantherdb.org/pathway/pathDetail.do?clsAccession=P00016
